Organism: Sus scrofa
Source: Gene Ontology annotations
Aspect: biological process
Evidence codes: IBA biological aspect of ancestor; IEA electronic annotation; ISS sequence or structural similarity

Genes annotated directly (2):
- CHGA (chromogranin A): involved in, IBA
- KCNB1 (potassium voltage-gated channel subfamily B member 1): involved in, IEA; ISS

Genes annotated directly: involved in, IEA (7):
ABCC8, ADRA2A, CCN3, IRS1, KCNJ11, SIRT4, SRRM3

Genes annotated directly: involved in, ISS (4):
F1RTW1, INHBB, FOXO1, GHRL

Further genes annotated to more specific terms (1):
PIM3

GO term: negative regulation of insulin secretion
Any process that stops, prevents, or reduces the frequency, rate or extent of the regulated release of insulin.
Identifier: GO:0046676
Synonyms: down regulation of insulin secretion; down-regulation of insulin secretion; downregulation of insulin secretion
Parent terms: is a negative regulation of protein secretion; is a regulation of insulin secretion; is a negative regulation of peptide hormone secretion
Regulates: negatively regulates insulin secretion
Child terms with annotated genes: negative regulation of insulin secretion involved in cellular response to glucose stimulus (2)
